Gene set: 500 genes up-regulated by SARS-CoV-2 in human Caco2 cells at 24h from GSE148729
Species: Homo sapiens
Database: Enrichr library COVID-19 Related Gene Sets 2021
Study: GSE148729
Set type: gene sets from coronavirus studies: infection signatures, host interactors and screen hits
Resource: https://maayanlab.cloud/covid19/

Genes (489):
MED26, RLIM, ARHGAP29, IL1RAPL1, CLCF1, NR4A1, VGF, GPRIN1, TSPYL2, PER2, PPTC7, RAPGEF2, ADM, ZNF441, IFRD1, FMN1, PALD1, BDP1, FRYL, NSRP1, HIVEP1, NRP1, ARHGAP18, JAG1, NSUN2,
PHLDA1, GADD45B, RNF111, DUSP8, IFNGR1, IER3, PLEKHG3, ZNF608, UTP15, ZNF462, FLNC, RBBP6, HK2, ZNF121, SLC4A7, LATS2, TXNIP, ZBTB43, GREB1L, GTPBP4, PLAU, PLD6, KMT2C, NR5A2, ZNF77,
DUSP1, GATAD2A, BHLHE40, ZNF532, CHD2, BCL2L1, SPRY4, FEM1A, MDM2, ADAM32, ARL14, NOCT, FOXO3, FBXW10, CXCL8, FHL2, TCF7L2, SSH2, RUNX1, EPC1, ZNF655, FRS2, FHL3, EMP1, ZSWIM4,
CEP170, SQSTM1, RIOK1, RBMS2, CREBRF, EIF5A2, TRIM8, LRCH1, TPH2, AFAP1, MACF1, SMURF1, ANKRD1, ZNF217, AKAP12, RUNDC3B, ZNF556, MIER1, TNFAIP3, SPEN, ZNF35, TNXB, CLK1, DDIT3, PLAUR,
OPHN1, TOR1AIP2, ASB2, RHPN2, CCNL1, PRICKLE2, TAF1D, YOD1, ITGA6, KDM6A, GADD45A, SACK1G, NCEH1, PPP1R10, ZYX, MYLK3, ASB3, USP36, AFF4, DLX2, UNK, NWD1, VMP1, ZFAND5, OTUD7B,
PRDM4, ZC3H4, TSC22D2, PLEC, SYNE1, ZNF92, HES1, PER1, FOSL1, ZFP36, GPCPD1, NUAK2, NRIP1, ETS1, MXD1, LIG4, HDAC9, GLIPR1L2, SNIP1, BCL10, LYAR, HNRNPDL, FBXO38, AVIL, PRPF38B,
REV3L, ZNF202, RELB, EPHA2, SFN, RAB3B, LRRC8A, CCDC59, FBN2, FLNA, ID1, IRF1, ZNF844, ETV3, ZC3H12A, AXL, NFAT5, ACTG1, RASSF9, FGFR1OP2, ATAD2B, DYRK1A, MIDN, FERMT2, CCNT1,
ELK3, COLEC12, POLR3G, DCAF4L1, STRN3, RGS2, HIVEP2, CFLAR, PHLDA2, MYBL1, USP42, DCBLD2, STARD13, ZBTB35, ITGA2, BRIX1, NFKB2, TNFSF13B, SOX9, CCNT2, RSRC2, PCF11, FGD6, RNF103, TJP2,
EDN1, GPC1, VIM, DUSP4, BIRC3, RHOB, FAM193A, ETV7, IGFBP4, MAK16, GSG1, INPP1, ZNF398, PDGFRA, ZNF14, SLC7A5, MTRNR2L1, FERMT1, RASAL2, ZSWIM6, TNFRSF21, FGF23, ZNF430, ZNF442, DNTTIP2,
DDI2, ABL2, LDLR, PRDM1, EREG, CPEB2, FAM133B, LHX6, RASSF6, IRGM, KLHL21, KCNJ3, TRAF1, PGM2L1, KLF10, BAZ2B, CYLD, ELF3, TMEM45A, VCAN, UBASH3B, BHLHE41, INO80, CYSLTR1, EFNB2,
TINAGL1, CDC42EP1, SOCS2, EGR1, FOS, ZFX, ZC3H6, SPRY2, ARHGAP31, PPP1R15B, SLMAP, JUN, LCA5, WAC, HRH1, L1CAM, KRT6A, SUCO, CWC25, YRDC, ZNF264, KDM7A, SLC25A25, AMOTL2, ZNF557,
LAMC2, IL11, RBM5, F2RL1, JSRP1, BCAR1, MAFG, ATF3, SLC4A1, ZNF555, ERCC6L2, AHR, E2F3, LPAR6, KLF7, NOL6, LETM2, PLK2, TUBB3, ERRFI1, TRIO, NR4A3, PROX1, KLF5, MTRNR2L4,
ZBTB20, CASS4, PTGS2, LIN28B, TOP1, DHX36, SPRED2, DUSP5, MYC, SDE2, SBNO2, AEN, ZBTB21, RBM39, FAM153B, INO80D, ARHGAP23, ATOSA, RABGGTB, SOX4, WNK4, MYADM, XPO1, C1S, APOBEC3D,
LIF, SLC16A6, MAP7D3, GREM1, SETX, TBX3, ESAM, ZNF800, CPEB4, ETS2, MCL1, USP38, SKIL, ZNF585B, RC3H1, PTPN14, SH3RF1, GPAT3, TNS4, FSCN1, TM4SF1, FOSB, SPATA2, ZNFX1, PARD6B,
MTRNR2L8, ZNF292, ACSL5, POGZ, SERTAD2, SLC38A2, RIPK4, PLK3, RASGRP3, MTRNR2L6, DCUN1D3, RND3, PDE4D, MASP1, FBXW7, MGA, TNFRSF10B, PHACTR3, IER5L, ODC1, CAMSAP2, ENC1, IRS1, ANGPT2, NFKBIA,
FGFR1, ZNF57, TET3, KLF4, ANKRD33B, GEM, NUP58, DNAJC2, ANXA1, ARAP2, HLA-DQA1, UPP1, SIX4, ZNF791, REL, JUNB, ARRDC3, NUPR1, FOXN2, YTHDC1, MAFF, DHRS2, LCOR, FILIP1L, AREG,
MOSPD1, ITGA3, TMSB10, SYT1, SERPINE1, ZNF267, ZBTB10, THSD1, RLF, KLF6, SPIRE1, CCND1, PIEZO2, SMIM11B, NOP2, ALOXE3, KLF11, IER5, TNFRSF10D, BRD2, ZNF627, GULP1, ZFP36L1, USP47, NFKBIE,
XPO6, CSRNP1, CYP1A1, EMSY, KAT6A, CXCL2, PINX1, KMT2E, KDM5B, ZNF335, MITF, COLEC11, TP53, ZNF274, DUSP6, LYST, PIM3, SLC25A22, TIPARP, SVIL, NFE2L3, ISG20L2, TKTL1, NR1D1, KRT18,
CXCL3, AGPAT5, RBM48, SLC2A1, TRIB1, HYCC2, MED17, PPP1R15A, SPRED1, FRMD6, GPRC5A, ZNF101, WDR43, PLA2G4C, LEKR1, DDX21, ARID3B, ZNF317, ARID4B, ICAM1, KPNA5, NFKBIZ, FJX1, JMJD1C, LATS1,
KIFC3, NABP1, TGIF1, SPRY1, UGCG, CLK3, ZNF554, NAV3, KLHL31, MIPOL1, NWD2, PIP5K1A, IER2, VEZF1
